Organism: Homo sapiens
Source: CellMarker 2.0
Tissue: Lymph
Condition: NorFollicular lymphoma tumormal

Marker genes (3):
- CD8A (CD8 subunit alpha): reported as CD8; experiment (PMID 31028278)
- CXCR5 (C-X-C motif chemokine receptor 5): experiment (PMID 31028278)
- CD3: experiment (PMID 31028278)

Cell type: CD8+ T cell, Lymph, NorFollicular lymphoma tumormal
Cell Ontology: CL:0000625
Papers: CXCR5 + CD8 + T cells are a distinct functional subset with an antitumor activity. Leukemia 2019 (PMID 31028278)
